Phenotype: hypoglycemia
Species: Mus musculus
Database: Mouse Genome Informatics, Mammalian Phenotype annotations of single-gene genotypes
Description: low levels of plasma glucose in the circulating blood; this generally refers to a pathological state
Identifier: MP:0000189
Synonyms: hypoglycaemia
Parent terms: is a decreased circulating glucose level

Genes whose perturbation gives this phenotype (111):
- Rraga (Ras-related GTP binding A): Rraga<tm1.1Dmsa>/Rraga<tm1.1Dmsa> PMID:23263183
- Ppargc1a (peroxisome proliferative activated receptor, gamma, coactivator 1 alpha): Ppargc1a<tm1Brsp>/Ppargc1a<tm1Brsp> PMID:15454086
- Lmna (lamin A): Lmna<tm1.1Otin>/Lmna<tm1.1Otin> PMID:22030750; Lmna<tm2.1Gbon>/Lmna<tm2.1Gbon> PMID:22090424; Lmna<Gt(S7-1F1)Sor>/Lmna<Gt(S7-1F1)Sor> PMID:21818413
- Dnajb9 (DnaJ heat shock protein family (Hsp40) member B9): Dnajb9<Gt(KST256)Byg>/Dnajb9<Gt(KST256)Byg> PMID:24336520
- Del(7)Tyr<c-3H>: Del(7)Tyr<c-3H>/Del(7)Tyr<c-3H> PMID:4296364
- Acads (acyl-Coenzyme A dehydrogenase, short chain): Acads<del-J>/Acads<del-J> PMID:2919115
- Mark3 (MAP/microtubule affinity regulating kinase 3): Mark3<tm1Hpw>/Mark3<tm1Hpw> PMID:20733003
- Tbx19 (T-box 19): Tbx19<tm1Jdr>/Tbx19<tm1Jdr> PMID:12651892
- cab (cardiac abnormality): cab/cab PMID:3856887
- Tcf7l2 (transcription factor 7 like 2, T cell specific, HMG box): Tcf7l2<em1Nobr>/Tcf7l2<em1Nobr> PMID:21673050; Tcf7l2<em1Nobr>/Tcf7l2<+> PMID:21673050; Tcf7l2<em2Nobr>/Tcf7l2<em2Nobr> PMID:21673050; 2 more
- Gga2 (golgi associated, gamma adaptin ear containing, ARF binding protein 2): Gga2<Gt(IST10483E10)Tigm>/Gga2<Gt(IST10483E10)Tigm> PMID:22291915
- Fabp3 (fatty acid binding protein 3, muscle and heart): Fabp3<tm1Bin>/Fabp3<tm1Bin> PMID:10224224
- Lep (leptin): Lep<ob>/Lep<ob> PMID:4588246
- Lepr (leptin receptor): Lepr<db-3J>/Lepr<db-3J> PMID:6993269
- Entpd5 (ectonucleoside triphosphate diphosphohydrolase 5): Entpd5<tm1Rre>/Entpd5<tm1Rre> PMID:19176496
- Slc22a5 (solute carrier family 22 (organic cation transporter), member 5): Slc22a5<jvs>/Slc22a5<jvs> PMID:1996978
- Inhba (inhibin beta-A): Inhba<tm1Zuk>/Inhba<tm2Zuk> PMID:10932194
- Ghr (growth hormone receptor): Ghr<tm1Jjk>/Ghr<tm1Jjk> PMID:15138153
- Mark2 (MAP/microtubule affinity regulating kinase 2): Mark2<tm1Hpw>/Mark2<tm1Hpw> PMID:17372192
- Txnip (thioredoxin interacting protein): Txnip<tm1.1Road>/Txnip<tm1.1Road> PMID:18322014
- Cebpa (CCAAT/enhancer binding protein alpha): Cebpa<tm1Gjd>/Cebpa<tm1Gjd> PMID:7652557; Cebpa<tm1Kgx>/Cebpa<tm1Kgx> PMID:8798745; Cebpa<tm8.1Nerl>/Cebpa<tm8.1Nerl> PMID:18394553
- Arx (aristaless related homeobox): Arx<tm1Pgr>/Y PMID:14561778
- Socs7 (suppressor of cytokine signaling 7): Socs7<tm1Pbro>/Socs7<tm1Pbro> PMID:16127460
- Cebpb (CCAAT/enhancer binding protein beta): Cebpb<tm1Vpo>/Cebpb<tm1Vpo> PMID:10747954; Cebpb<tm1Vpo>/Cebpb<tm1Vpo> PMID:9727068
- Fbp1 (fructose bisphosphatase 1): Fbp1<m1Btlr>/Fbp1<m1Btlr>
- Cpe (carboxypeptidase E): Cpe<fat>/Cpe<fat>
- Abcc8 (ATP-binding cassette, sub-family C member 8): Abcc8<tm1Jbry>/Abcc8<tm1Jbry> PMID:10734066; Abcc8<tm1.1Mgn>/Abcc8<tm1.1Mgn> PMID:12149271
- Men1 (multiple endocrine neoplasia 1): Men1<tm1Mmey>/Men1<+> PMID:16195383
- Slc25a13 (solute carrier family 25 (mitochondrial carrier, adenine nucleotide translocator), member 13): Slc25a13<tm1Lct>/Slc25a13<tm1Lct> PMID:17591776
- Mettl15 (methyltransferase like 15): Mettl15<em1Pvs>/Mettl15<em1Pvs> PMID:35682734
- Gena397: Gena397/Gena397<+>
- Fabp4 (fatty acid binding protein 4, adipocyte): Fabp4<tm1Brsp>/Fabp4<tm1Brsp> PMID:8910278
- Acadl (acyl-Coenzyme A dehydrogenase, long-chain): Acadl<tm1Uab>/Acadl<tm1Uab> PMID:9861014
- Ubr1 (ubiquitin protein ligase E3 component n-recognin 1): Ubr1<tm1Avar>/Ubr1<tm1Avar> PMID:11689692
- Plpp7 (phospholipid phosphatase 7 (inactive)): Plpp7<em1Eno>/Plpp7<em1Eno> PMID:33514739
- Hmgb1 (high mobility group box 1): Hmgb1<tm1Meb>/Hmgb1<tm1Meb> PMID:10391216
- Acadvl (acyl-Coenzyme A dehydrogenase, very long chain): Acadvl<tm1Vje>/Acadvl<tm1Vje> PMID:16199475
- Kcnj11 (potassium inwardly rectifying channel, subfamily J, member 11): Kcnj11<tm1Sse>/Kcnj11<tm1Sse> PMID:11319559
- Gck (glucokinase): Gck<tm3Mgn>/Gck<+> PMID:17353190; Gck<tm3Mgn>/Gck<tm3Mgn> PMID:17353190
- Agpat1 (1-acylglycerol-3-phosphate O-acyltransferase 1): Agpat1<tm1Garg>/Agpat1<tm1Garg> PMID:28973305
- Nlrp1a (NLR family, pyrin domain containing 1A): Nlrp1a<m2Btlr>/Nlrp1a<m2Btlr>
- Zbtb20 (zinc finger and BTB domain containing 20): Zbtb20<tm1.1Wpjz>/Zbtb20<tm1.1Wpjz> PMID:19273596
- Gcgr (glucagon receptor): Gcgr<tm1Mjch>/Gcgr<tm1Mjch> PMID:12552113
- Myo5b (myosin VB): Myo5b<tm1a(KOMP)Wtsi>/Myo5b<tm1a(KOMP)Wtsi> PMID:26201991
- Abcg1 (ATP binding cassette subfamily G member 1): Abcg1<tm1Asch>/Abcg1<tm1Asch> PMID:17194745
- Adra2a (adrenergic receptor, alpha 2a): Adra2a<tm1Bkk>/Adra2a<tm1Bkk> PMID:17992256
- Vipr1 (vasoactive intestinal peptide receptor 1): Vipr1<tm1Msod>/Vipr1<tm1Msod> PMID:21697765
- Ppard (peroxisome proliferator activator receptor delta): Ppard<tm1(PPARD)Bsls>/Ppard<tm1(PPARD)Bsls> PMID:21426320
- Agl (amylo-1,6-glucosidase, 4-alpha-glucanotransferase): Agl<tm1a(EUCOMM)Wtsi>/Agl<tm1a(EUCOMM)Wtsi> PMID:24613482
- Slc52a3 (solute carrier protein family 52, member 3): Slc52a3<tm2a(KOMP)Wtsi>/Slc52a3<tm2a(KOMP)Wtsi> PMID:27272163
- G6pc1 (glucose-6-phosphatase catalytic subunit 1): G6pc1<tm2.2Jyc>/G6pc1<tm2.2Jyc> PMID:19548314; G6pc1<em1Jyc>/G6pc1<em1Jyc> PMID:33359667
- Hells (helicase, lymphoid specific): Hells<tm1Rarc>/Hells<tm1Rarc> PMID:15105378
- Nfe2l2 (nuclear factor, erythroid derived 2, like 2): Nfe2l2<tm1Mym>/Nfe2l2<tm1Mym> PMID:18395094
- Eif4ebp1 (eukaryotic translation initiation factor 4E binding protein 1): Eif4ebp1<tm1Nso>/Eif4ebp1<tm1Nso> PMID:11590436
- Bub1b (BUB1B, mitotic checkpoint serine/threonine kinase): Bub1b<tm1Jvd>/Bub1b<tm1Jvd> PMID:27374329
- Ppara (peroxisome proliferator activated receptor alpha): Ppara<tm1Gonz>/Ppara<tm1Gonz> PMID:9739042
- Hadha (hydroxyacyl-CoA dehydrogenase trifunctional multienzyme complex subunit alpha): Hadha<tm1Jib>/Hadha<tm1Jib> PMID:11390422
- Pcsk1 (proprotein convertase subtilisin/kexin type 1): Pcsk1<tm1Dfs>/Pcsk1<tm1Dfs> PMID:12145326
- Avpr2 (arginine vasopressin receptor 2): Avpr2<tm1Jwe>/Y PMID:11104789
- Sqstm1 (sequestosome 1): Sqstm1<em1Kmts>/Sqstm1<+> PMID:37306101
- Mirc36: Mirc36<tm1.1Jcav>/Mirc36<+> PMID:25124681
- Inppl1 (inositol polyphosphate phosphatase-like 1): Phox2a/Inppl1<tm1Ssch>/Phox2a/Inppl1<tm1Ssch> PMID:11343120
- Mgat2 (mannoside acetylglucosaminyltransferase 2): Mgat2<tm1.1Jxm>/Mgat2<tm1.1Jxm> PMID:11805078
- Adcyap1 (adenylate cyclase activating polypeptide 1): Adcyap1<tm1Eid>/Adcyap1<tm1Eid> PMID:11756684; Adcyap1<tm1Nms>/Adcyap1<tm1Nms> PMID:11579206
- Twist2 (twist basic helix-loop-helix transcription factor 2): Twist2<tm1(cre)Dor>/Twist2<tm1(cre)Dor> PMID:12553906
- Fgf21 (fibroblast growth factor 21): Fgf21<tm1.1Djm>/Fgf21<tm1.1Djm> PMID:19541642
- Gk (glycerol kinase): Gk<tm1Wjc>/Y PMID:16105550
- Traf3 (TNF receptor-associated factor 3): Traf3<tm1Bal>/Traf3<tm1Bal> PMID:8934568
- Slc17a9 (solute carrier family 17, member 9): Slc17a9<tm1Nomu>/Slc17a9<tm1Nomu> PMID:25331291
- Arv1 (ARV1 homolog, fatty acid homeostasis modulator): Arv1<tm1.2Radr>/Arv1<tm1.2Radr> PMID:26479315
- Slc37a4 (solute carrier family 37 (glucose-6-phosphate transporter), member 4): Slc37a4<tm1Jyc>/Slc37a4<tm1Jyc> PMID:12925567
- Fah (fumarylacetoacetate hydrolase): Fah<tm1Mgo>/Fah<tm1Mgo> PMID:8253378
- Acss1 (acyl-CoA synthetase short-chain family member 1): Acss1<tm1Jsak>/Acss1<tm1Jsak> PMID:19187775
- Suco (SUN domain containing ossification factor): Suco<Gt(KST050)Byg>/Suco<Gt(KST050)Byg> PMID:20440000
- Tnks (tankyrase, TRF1-interacting ankyrin-related ADP-ribose polymerase): Tnks<Gt(RRC239)Byg>/Tnks<Gt(RRC239)Byg> PMID:19651815
- Kl (klotho): Kl<kl>/Kl<kl> PMID:9363890; Kl<kl>/Kl<kl> PMID:11016890; Kl<kl>/Kl<kl> PMID:11095966; 1 more
- Hacd2 (3-hydroxyacyl-CoA dehydratase 2): Hacd2<tm1a(EUCOMM)Hmgu>/Hacd2<tm1a(EUCOMM)Hmgu> PMID:36693621
- Klf15 (Kruppel-like transcription factor 15): Klf15<tm1Jain>/Klf15<tm1Jain> PMID:17403374
- Dgat2 (diacylglycerol O-acyltransferase 2): Dgat2<tm1Far>/Dgat2<tm1Far> PMID:14668353
- Pik3r1 (phosphoinositide-3-kinase regulatory subunit 1): Pik3r1<tm1Dfr>/Pik3r1<tm1Dfr> PMID:11062485; Pik3r1<tm1Tka>/Pik3r1<tm1Tka> PMID:9988280; Pik3r1<tm2Dfr>/Pik3r1<tm2Dfr>; 1 more
- Scg5 (secretogranin V): Scg5<tm1Led>/Scg5<tm1Led> PMID:10089884
- Fgf23 (fibroblast growth factor 23): Fgf23<tm1Tyam>/Fgf23<tm1Tyam> PMID:14966565; Fgf23<tm1Blan>/Fgf23<tm1Blan> PMID:17123805
- St3gal5 (ST3 beta-galactoside alpha-2,3-sialyltransferase 5): St3gal5<tm1Rlp>/St3gal5<tm1Rlp> PMID:12629211
- Phip (pleckstrin homology domain interacting protein): Phip<Gt(RRJ571)Byg>/Phip<Gt(RRJ571)Byg> PMID:20816727
- Epm2a (epilepsy, progressive myoclonic epilepsy, type 2 gene alpha): Epm2a<tm1Kzy>/Epm2a<tm1Kzy> PMID:21493628
- Sirt6 (sirtuin 6): Sirt6<tm2.1Cxd>/Sirt6<tm2.1Cxd> PMID:20847051; Sirt6<tm2.2Cxd>/Sirt6<tm2.2Cxd> PMID:20847051
- Aqp7 (aquaporin 7): Aqp7<tm1Tfun>/Aqp7<tm1Tfun> PMID:15591341
- Abcc9 (ATP-binding cassette, sub-family C member 9): Abcc9<tm1Cfb>/Abcc9<tm1Cfb> PMID:11562480
- Derl2 (Der1-like domain family, member 2): Derl2<tm1.2Hpl>/Derl2<tm1.2Hpl> PMID:21220515
- Oxct1 (3-oxoacid CoA transferase 1): Oxct1<tm1a(KOMP)Wtsi>/Oxct1<tm1a(KOMP)Wtsi> PMID:21209089
- Gpc3 (glypican 3): Gpc3<tm1Arge>/Y PMID:11846487
- Pitpna (phosphatidylinositol transfer protein, alpha): Pitpna<tm1Vab>/Pitpna<tm1Vab> PMID:12788952; Pitpna<Gt(OST1152)Lex>/Pitpna<Gt(OST1152)Lex> PMID:12788952
- Gga3 (golgi associated, gamma adaptin ear containing, ARF binding protein 3): Gga3<Gt(RRC067)Byg>/Gga3<Gt(RRC067)Byg> PMID:22291915
- Foxa1 (forkhead box A1): Foxa1<tm1Gsc>/Foxa1<tm1Gsc> PMID:10049364; Foxa1<tm1Stf>/Foxa1<tm1Stf> PMID:10468578
- Pptc7 (PTC7 protein phosphatase homolog): Pptc7<em1Pagd>/Pptc7<em1Pagd> PMID:31324765; Pptc7<em2Pagd>/Pptc7<em2Pagd> PMID:31324765
- Atp8a2 (ATPase, aminophospholipid transporter-like, class I, type 8A, member 2): Atp8a2<wl>/Atp8a2<wl>
- Kcnb1 (potassium voltage gated channel, Shab-related subfamily, member 1): Kcnb1<tm1Dgen>/Kcnb1<tm1Dgen> PMID:17767909
- Jak1 (Janus kinase 1): Jak1<M1Mhda>/Jak1<+> PMID:23791841
- Phox2a (paired-like homeobox 2a): Phox2a/Inppl1<tm1Ssch>/Phox2a/Inppl1<tm1Ssch> PMID:11343120
- Hltf (helicase-like transcription factor): Hltf<tm1.2Geno>/Hltf<tm1.2Geno> PMID:23826137
- Fgfr2 (fibroblast growth factor receptor 2): Fgfr2<tm2.3Dsn>/Fgfr2<+> PMID:11274405
- Pck1 (phosphoenolpyruvate carboxykinase 1, cytosolic): Pck1<tm1.2Mgn>/Pck1<tm1.2Mgn> PMID:10938127
- Ptf1a (pancreas specific transcription factor, 1a): Ptf1a<tm1Pkwe>/Ptf1a<tm1Pkwe> PMID:9851981
- anx (anorexia): anx/anx PMID:6595305
- Eif2s1 (eukaryotic translation initiation factor 2, subunit 1 alpha): Eif2s1<tm1Rjk>/Eif2s1<tm1Rjk> PMID:11430820
- Wwox (WW domain-containing oxidoreductase): Wwox<tm1Ria>/Wwox<tm1Ria> PMID:18487609; Wwox<tm2.1Ria>/Wwox<tm2.1Ria> PMID:23254685
- Bag3 (BCL2-associated athanogene 3): Bag3<tm1.1Jhl>/Bag3<tm1.1Jhl> PMID:18840758
- Mc2r (melanocortin 2 receptor): Mc2r<tm1Dchi>/Mc2r<tm1Dchi> PMID:17989225
- Pygl (liver glycogen phosphorylase): Pygl<tm1a(KOMP)Wtsi>/Pygl<tm1a(KOMP)Wtsi> PMID:31701076
- Mbd5 (methyl-CpG binding domain protein 5): Mbd5<tm1.2Gxu>/Mbd5<tm1.2Gxu> PMID:23077600
- Gga1 (golgi associated, gamma adaptin ear containing, ARF binding protein 1): Gga1<Gt(AN0619)Wtsi>/Gga1<Gt(AN0619)Wtsi> PMID:22291915
